Compound: GW572401X
Species: Homo sapiens
Database: Probes & Drugs

Targets (6):
- KDR (kinase insert domain receptor): biochemical pActivity 7.64
- FLT4 (fms related receptor tyrosine kinase 4): inhibitor; biochemical pActivity 6.31
- MYLK3 (myosin light chain kinase 3): inhibitor; biochemical pActivity 5.71
- ATM (ATM serine/threonine kinase): inhibitor; biochemical pActivity 6.63
- TTN (titin): inhibitor; biochemical pActivity 6.4
- FLT1 (fms related receptor tyrosine kinase 1): cellular pActivity 5.88
